HSD17B8 (hydroxysteroid 17-beta dehydrogenase 8)
Homo sapiens, GTRD 20.06

Method: at least one ChIP-seq meta-cluster of the factor in the promoter, -1000 to +100 bp from the transcription start site

Bound genes (718):
THBS4, MRPL57, AIRIM, C7orf57, H2BC16P, HYAL2, METTL4, ZNF486, WRAP73, PXMP2, ISL2, FKBP3, OBI1, DCAF16, APOBEC3B, SATB2, GATA2, SH3GL1, ENSG00000250938, RSRC2, CENPK, H2AC11, GTSE1, ESRRG, BHLHE22,
AC068389.2, RNU2-17P, FERRY3, HIST1H3B, KIF20A, H2AC13, P2RX2, CEP55, TMPO-AS1, SLFN11, BLM, TMEM245, GINS1, EPHA5-AS1, RAD51-AS1, H2AZ2-DT, ENSG00000271180, MALT1, SHC1, FADS2, HOXD11, C8orf33, ERCC6L, CENPX, ZFPL1,
ZNF678, ENSG00000227543, ATP2A1-AS1, ENSG00000259953, ENSG00000158169, CENPE, ENSG00000176124, SLU7, CDCA8, BRD9, AHCTF1, PSMC3IP, MCM8, ZNF732, NEK2, LGR5, QPCTL, RUNX3, FOXA1, WDR62, ENSG00000272980, RECQL4, HJURP, TRMT13, ENSG00000259285,
AFMID, PCNT, SKA3, ESCO2, TAL1, TMOD1, KIF15, XPO1, FOXG1, NRN1, CDC25A, H2AX, CKAP2L, GOLT1B, FOXM1, LRP4-AS1, NCAPG, ARHGEF39, DLX1, TMEM255B, ENSG00000233529, FAM111A, DIAPH3, CRTC3-AS1, CENPP,
ZNF688, TMEM258, POLD1, LOC105377134, ATAD2, HSCB, ZNF695, TLX2, GINS3, LBX1-AS1, DNA2, ZNF100, CHD7, NOLC1, CLVS2, CKAP5, TRBV23OR9-2, AC002310.2, CCDC18, ANP32E, NUP107, NCAPH2, ZNF687, AC099786.1, MTAP,
PCOLCE2, DDIAS, FANCI, BUB1, VPS26B, TK1, KIF23, SNCA, ENSG00000258465, TARID, MSH5, ENSG00000277994, GATA6-AS1, YME1L1, ENSG00000244627, TULP3, ENSG00000273433, FIRRM, PARPBP, PBK, TENT5B, NBR2, GATM, CDK1, HPSE2,
LIPT2-AS1, KIF23-AS1, PARP2, AC074135.1, ENSG00000280916, GEN1, TCEA1, CCNE1, ENSG00000259280, HMMR, AP4M1, FEZF1-AS1, ENSG00000180385, COX8A, MCM6, MCIDAS, VRK1, GPSM2, BMPR1B, NUDT2, AC084864.1, ZNF519, LSM5, ZNF43, LINC02482,
ENSG00000221031, PIAS1, AC243773.1, DTL, C19orf48P, AC093249.2, ZW10, MKI67, CDCA2, E2F2, ENSG00000267334, ENSG00000120709, EXO1, FBXO48, SNHG5, HOXB4, MAD2L1, HOXC6, EPHA5, H2BC13, ARX, NUCKS1, TACC3, ENSG00000262728, UBE3D,
POLQ, TMEFF2, AURKB, DUT-AS1, RNU6-1, FBXL5, ENSG00000278004, TOPBP1, CDCA3, IFI27L1, MMUT, GPR19, EMC4, CCDC150, NEMP1, LOC100505942, SMC6, ENSG00000258384, SKA2, AC015795.1, ECT2, ZNF724, EPOR, ZFHX3-AS1, CEP43,
HASPIN, MND1, CCHCR1, ENSG00000249981, ZIK1, KMT5C, RPPH1, COG1, CDIN1, LINC01572, MTBP, NFIB-AS1, RCC1, ENSG00000253603, CCDC12, ENSG00000245526, SIM1, IPO11, NEK2-DT, ZNF726, ULBP1, ATL2, NUDT15, SETD5, CDC6,
CTXND1, NEU1, MASTL, KLHL12, RPA1, NEUROG2, DKK2, C21orf58, E2F1, CDKN2A, RAD51, VPS29, EIF2AK3, CENPA, IER5L, CCNB2, MAP3K7, POLE, VSNL1, DDX24, NR5A2, VGLL2, UBE2C, CEP89, BORA,
HOXB3, RGS5, RRM1, DTNA, INTS12, KIFC1, TIMM21, ENTREP2, MYBL1, DLX6, PLK1, FRG1CP, KPNA2, LOC100130612, FHL1, HMGB3, SPAG5, SASS6, CDC20, RAD9B, MYBL2, MIR6068, POLG-DT, ERI2, AGFG2,
AARS2, RFX2, PIMREG, SGO2, CEP295, CENPF, HROB, PPIH, GINS2, CENPQ, E2F8, SPC24, USP5, ERG, ENSG00000281880, LMF2, NPAS3, ENSG00000243620, ENSG00000184220, ZYG11A, HOXA3, C12orf75, KIAA1143, MZT1, ING2,
STXBP5L, ENSG00000268889, ARHGAP11A, HMGB1, INCENP, TDRKH-AS1, ANLN, POC1A, LHX1-DT, ENSG00000276089, LOC127814295, CENPW, FAM222A, GATA3, MECOM, ITGAE, ZNF785, ASPM, ZNF331, Y_RNA, CDKN2C, ENSG00000245322, MRPL13, BUB1B, C6orf141,
LRRC45, C3orf38, RMI2, MELK, LIN28B, PLK4, SKA1, ZNF833P, BIRC5, NOL8, EVX2, CMC2, RBM15, ZBED11, PITX1, OSTM1, CEP57, PAX6, SBSPON, ENSG00000245552, NFATC2IP, BAMBI, FAM110A, XRCC2, POLE3,
ZNF430, DBF4B, SPC25, NCAPD3, RFWD3, INTS14, H2AZ1, PRIM2, SPAG6, CHEK2, TRIP13, NUDCD2, FEZF1, CENPI, EMC3, DNAAF10, GATA3-AS1, RNASEH2A, THUMPD3-AS1, CDCA5, MCM10, KNTC1, PRC1, ENSG00000256100, CIT,
MIS18BP1, ENSG00000259316, ENSG00000272801, ZNF107, GLB1L3, MSH5-SAPCD1, ATAD3A, C9orf43, ZNF730, FBXO15, PAX5, MIS18A, NET1, NCAPH, ADGRV1, C1orf35, TRIM59-IFT80, H2BC27P, GFRA2, DNMT3B, ENSG00000266969, BRCA2, NR2E1, H2AC16, ZNF492,
MCM3, FOXN2, TOP2A, BRD8, FANCM, CR1L, CDC23, ZWINT, RCCD1, CDCA7, MRPL27, ALG10, SOX7-AS1, GTSE1-DT, KNL1, MOSPD2, CENPS-CORT, TTF2, TRAIP, EMX1, CENPS, RECQL, DZIP3, LTN1, SLC30A3,
ZNF689, AC008808.1, AC103702.1, AC016773.1, ENSG00000256632, ZNF530, ZAR1L, RPS20, ZNF682, DLGAP5, AC114956.1, AC091133.3, REXO5, ESPL1, ENSG00000215146, SMC2, SLBP, NKX3-2, KCNMB4, CLIC1, ENSG00000272677, IGF2BP1, EDC3, HAUS8, TLX3,
ARID3B, FOXI3, C5orf34, CKS1B, NDC80, PCLAF, MAEA, ZNF90, PHOX2B-AS1, HEY2, TBR1, AL355075.4, UHRF1, SGO1, ENSG00000242337, H2AZ2, PLCXD1, TRIM59, ZNF367, C2orf69, LOC105371083, TCERG1, TROAP, SOX9-AS1, AC093833.1,
ADRA1A, MRPL45, XRCC3, LIN9, EIF2AK3-DT, HNRNPAB, SP4, METTL18, CACNB4, LINC01391, APLF, ENSG00000267383, ZNF736, PGK1, LARP7, PNO1, TCF19, PPWD1, HIST1H3C, SFRP2, CEP128, RPUSD1, RAD18, HNRNPD, TMED5,
NUP37, TICRR, MAP3K11, IQGAP3, KIF18B, SMC4, LENG1, NSD2, RHNO1, LRRC14, ATAD3B, ARHGAP19, SYCP2L, SHQ1, CASP8AP2, MXD3, ARHGAP19-SLIT1, AC000067.1, EME1, KIF22, FAM76B, LEF1-AS1, NCAPG2, PTRHD1, ENSG00000282836,
CIDECP1, RFC4, LHX8, ZNF718, CDC25C, HPGD, FBXL9P, SMYD4, Z94721.1, ENSG00000264545, HOXD12, CHTF18, TRIM36, TMPOP2, TEDC1, SOWAHA, ENSG00000250344, SACK1D, SYCE2, RNF220, TNKS, EMX2, CEP192, RTKN2, ZFYVE21,
RBM42, CD46P1, PITX1-AS1, ADGRL1-AS1, MLLT1, HHIP, DUT, LINC02587, DLEU2, PHOX2B, CIP2A, TDP1, MCM7, CEP152, TMEM216, RFC3, DOLPP1, ABCB6, PRDM13, NUF2, RTTN, EOMES, TRMT6, UNG, SLC24A1,
CENPO, WNK1, PEX19, ZGRF1, KIF2C, AL080276.2, FBXL20, TEDC2, HMGB2, AC105389.1, FOXD3-AS1, FANCB, MTFR2, HCN3, TBC1D31, FAM47E-STBD1, LHX6, H2BC11, POLD3, TOP1, EIF3F, FKBP5, FENDRR, CTCF, DEPDC1,
MNS1, ZNF138, ATP2A1, SLC35B1, ALG8, ZNF66, RSRC1, KIF20B, FEN1, ENSG00000260874, THAP8, FAAP24, UBE2T, AP000894.3, GUCY1B1, SHCBP1, BRIP1, ZNF273, C1orf159, FBXO5, FAM47E, MTHFD1, ENSG00000233143, MSC-AS1, RPL39L,
PRCP, RBL1, MYO9B, ENSG00000224149, TMEM97, CCNA2, STIL, LHX1, ATAD5, PTTG1, RFC5, AC104777.1, GFI1, RAD54L, ANKRD19P, SNRPD2, ENSG00000275038, LINC01775, MRFAP1L2, KCTD9, WEE1, ZNF738, E2F3, RDM1, DGCR8,
TMEM129, POLG, HAPSTR2, TDRKH, ASF1B, ENSG00000257582, ELMOD1, KIF14, CDKN3, NAP1L4, PRR11, ENSG00000231764, CENPN, SKOR2, KCTD21-AS1, LRRC49, ANKRD24, RAD51B, MCM5, CD101-AS1, POU4F1, INTS7, BRCA1, ENSG00000231304, TTK,
LOC100507250, SNORD54, ING2-DT, CDC20-DT, ENSG00000253552, FANCD2, TMEM208, THAP10, IFT80, CDH11, RRM2, C1QTNF6, AC093702.1, KMT5A, MIR924HG, RAD51AP1, CDKN2D, LOC101927687
